# anterior ischemic optic neuropathy

Organism: Xenopus tropicalis
Source: Alliance of Genome Resources disease annotations
Evidence codes: IEA electronic annotation

Ischemic injury to the OPTIC NERVE which usually affects the OPTIC DISK (optic neuropathy, anterior ischemic) and less frequently the retrobulbar portion of the nerve (optic neuropathy, posterior ischemic). The injury results from occlusion of arterial blood supply which may result from TEMPORAL ARTERITIS; ATHEROSCLEROSIS; COLLAGEN DISEASES; EMBOLISM; DIABETES MELLITUS; and other conditions. The disease primarily occurs in the sixth decade or later and presents with the sudden onset of painless and usually severe monocular visual loss. Anterior ischemic optic neuropathy also features optic disk edema with microhemorrhages. The optic disk appears normal in posterior ischemic optic neuropathy. (Glaser, Neuro-Ophthalmology, 2nd ed, p135)

Associated genes (3):
- becn1 (beclin 1, autophagy related): marker via orthology, IEA based on Becn1 (Rno)
- csf3 (colony stimulating factor 3): implicated via orthology, IEA based on CSF3 (Hsa)
- nos3 (nitric oxide synthase 3): implicated via orthology, IEA based on NOS3 (Hsa)

Further genes annotated to more specific terms (8):
ace, apcs.2, apcs.3, crp.1, crp.2, f5, itgb3, mthfr

Identifier: DOID:12010
Synonyms: ischemic optic neuropathies; ischemic optic neuropathy; optic nerve ischemia; posterior ischemic optic neuropathy
Parent terms: is a vascular disease; is a optic nerve disease
Child terms with annotated genes: non-arteritic anterior ischemic optic neuropathy (8)
